# PMC4197875 F2

Organism: Homo sapiens
Source: Enrichr library PFOCR Pathways 2023
Set type: genes read from a pathway figure of a published paper
Resource: https://pfocr.wikipathways.org/

Genes (10):
- AMOT (angiomotin)
- CDX2 (caudal type homeobox 2)
- EOMES (eomesodermin)
- GATA3 (GATA binding protein 3)
- HAND1 (heart and neural crest derivatives expressed 1)
- LATS1 (large tumor suppressor kinase 1)
- LATS2 (large tumor suppressor kinase 2)
- NANOG (Nanog homeobox)
- NF2 (NF2, moesin-ezrin-radixin like (MERLIN) tumor suppressor)
- TAFAZZIN (tafazzin, phospholipid-lysophospholipid transacylase)

Study: PMC4197875
